# positive regulation of neuroinflammatory response

Organism: Rattus norvegicus
Source: Gene Ontology annotations
Aspect: biological process
Evidence codes: IEA electronic annotation; IMP mutant phenotype; ISO sequence orthology; ISS sequence or structural similarity

Any process that activates or increases the frequency, rate or extent of neuroinflammatory response.

Genes annotated directly (3):
- Nupr1 (nuclear protein 1, transcriptional regulator): involved in, ISS; IEA
- Mmp8 (matrix metallopeptidase 8): involved in, IMP (occurs in microglial cell; part of cellular response to lipopolysaccharide) PMID:25049354; ISO
- Ccr1 (C-C motif chemokine receptor 1): involved in, IEA; ISO

Genes annotated directly: involved in, ISO (7):
Mapk1 Trem2 Plcg2 Mapk3 Mir206 Ccl5 Ttc1

Further genes annotated to more specific terms (8):
- Clec16a (C-type lectin domain containing 16A)
- Csf1r (colony stimulating factor 1 receptor)
- Ctsc (cathepsin C)
- Kcnn4 (potassium calcium-activated channel subfamily N member 4)
- Lrrk2 (leucine-rich repeat kinase 2)
- Stap1 (signal transducing adaptor family member 1)
- Tafa3 (TAFA chemokine like family member 3)
- Ttbk1 (tau tubulin kinase 1)

Identifier: GO:0150078
Parent terms: is a positive regulation of inflammatory response; is a regulation of neuroinflammatory response
Regulates: positively regulates neuroinflammatory response
Child terms with annotated genes: positive regulation of astrocyte activation (3); positive regulation of microglial cell activation (8)
